Organism: Schizosaccharomyces pombe
Source: PomBase single-locus phenotype annotations

Genes whose perturbation gives this phenotype (12):
- alp14 (microtubule polymerase alp14): alp14delta (deletion, cell growth assay) PMID:11369198
- ark1 (aurora kinase): ark1delta (deletion, microscopy) PMID:11792803
- cut2 (securin cut2): cut2-364 (partial_amino_acid_deletion, Not assayed or wild type, microscopy) PMID:8978688; cut2-364 (partial_amino_acid_deletion, Not assayed or wild type, microscopy) PMID:16453724
- fta2 (CENP-P family protein Fta2): fta2-291 (amino_acid_mutation, Not assayed or wild type, microscopy) PMID:16855021; fta2-292 (amino_acid_mutation, Not assayed or wild type, microscopy) PMID:16855021
- cdc2 (cyclin-dependent protein kinase Cdk1/Cdc2): cdc2-DL41 (amino_acid_mutation, Overexpression, microscopy) PMID:7774573
- top2 (DNA topoisomerase II): top2-191 (unknown, Not assayed or wild type, microscopy) PMID:15957215
- cut1 (separase): cut1-206 (amino_acid_mutation, Not assayed or wild type, microscopy) PMID:7957061; cut1-206 (amino_acid_mutation, Not assayed or wild type, microscopy) PMID:2203537; cut1-206 (amino_acid_mutation, Not assayed or wild type, microscopy) PMID:9802907; 2 more
- spc7 (outer kinetochore KNL network protein, KNL-1 family member, blinkin, Spc7): spc7-C (unknown, Overexpression, microscopy) PMID:15371542
- cut14 (condensin complex SMC subunit Smc2): cut14-208 (amino_acid_mutation, Not assayed or wild type, microscopy) PMID:8395535
- cut15 (karyopherin alpha Cut15): cut15-85 (amino_acid_mutation, Not assayed or wild type, microscopy) PMID:8395535
- ubc4 (ubiquitin-conjugating enzyme Ubc4): ubc4-delta1-87 (partial_amino_acid_deletion, Not assayed or wild type, microscopy) PMID:12724408
- dma1 (mitotic spindle checkpoint ubiquitin ligase Dma1): dma1+ (wild_type, Overexpression, Western blot assay) PMID:8978687

Further genes annotated to more specific terms (3):
cbf11, mal2, sos7

Phenotype: mitotic spindle elongation without chromosome separation
A cellular process phenotype in which mitotic spindle elongation begins, but mitotic sister chromatid segregation stops before completing separation of chromosomes.
Identifier: FYPO:0003758
Synonyms: archery-bow phenotype; incomplete mitotic sister chromatid segregation, with elongated mitotic spindle and unseparated DNA; incomplete mitotic sister chromatid segregation, with unseparated DNA; spindle elongation in absence of chromosome separation; spindle elongation without chromosome separation during vegetative growth
Parent terms: is a abolished mitotic sister chromatid separation; is a incomplete mitotic sister chromatid segregation
Child terms with annotated genes: mitotic spindle elongation with incomplete, unequal mitotic sister chromatid segregation and unseparated DNA (3)
